Increased Z-disc width
Homo sapiens, Human Phenotype Ontology gene annotations

Abnormally increased width of the Z-disk of the sarcomere, resulting from splitting or opening of the Z-disc (c.f., Figure 2 of PMID:28732005).

Identifier: HP:0033008
Synonyms: Increased Z-disk width; Widened z-discs
Parent terms: is a Abnormal Z disk morphology

Genes with this phenotype in their diseases (2):
- LMOD2 (leiomodin 2): cardiomyopathy, dilated, 2G (OMIM:619897, 2/3)
- KY (kyphoscoliosis peptidase): myofibrillar myopathy 7 (OMIM:617114, 1/1)
